proteasome regulatory particle assembly (GO:0070682)
Homo sapiens, miEAA, GO Annotations indirect mature

microRNAs (31):
- hsa-miR-6720-5p
- hsa-miR-505-3p
- hsa-miR-32-5p
- hsa-miR-6736-5p
- hsa-miR-122-5p
- hsa-miR-148a-3p
- hsa-miR-661
- hsa-miR-605-5p
- hsa-miR-6742-3p
- hsa-miR-4793-3p
- hsa-miR-766-3p
- hsa-miR-7703
- hsa-miR-6776-5p
- hsa-miR-4504
- hsa-miR-6849-3p
- hsa-miR-4701-3p
- hsa-miR-6512-3p
- hsa-miR-214-3p
- hsa-miR-21-5p
- hsa-miR-199a-5p
- hsa-miR-26b-5p
- hsa-miR-130b-3p
- hsa-miR-1262
- hsa-miR-320a-3p
- hsa-miR-19b-3p
- hsa-miR-92a-3p
- hsa-let-7b-5p
- hsa-miR-186-5p
- hsa-miR-508-5p
- hsa-miR-877-3p
- hsa-miR-92b-3p
